Gene list: Ketamine
Species: Homo sapiens
Database: Harmonizome dataset DrugBank Drug Targets
Description: A member of the class of cyclohexanones in which one of the hydrogens at position 2 is substituted by a 2-chlorophenyl group, while the other is substituted by a methylamino group. (Chemical Entities of Biological Interest Ontology, CHEBI_6121)
Link: http://www.drugbank.ca/drugs/DB01221
Set type: drug
Association: protein-drug associations by manual literature curation
Measurement: association by literature curation

Genes (22):
CHRM1 CHRM2 CHRM3 CHRM4 CHRM5 CYP2B6 DRD2 GRIN3A HTR1A HTR1B HTR1D HTR1E HTR1F HTR2A HTR2B HTR2C OPRD1 OPRK1 OPRM1 PTGS1 SLC6A2 TACR1
